Organism: Rattus norvegicus
Source: Wikipathways, Enrichment Map gene sets

Genes (15):
Mapk1, Ikbkb, Map3k7, Ifnb1, Tradd, Map3k14, Hsp90aa1, Mapk8, Pdlim7, Rela, Chuk, Ccl5, Nfkb1, Nfkb2, Traf6

Pathway: EBV LMP1 signaling
Identifier: WP1278
